microRNA set: GO0048786 presynaptic active zone
Species: Mus musculus
Database: miEAA, miRWalk GO mature

microRNAs (19):
- mmu-miR-149-5p
- mmu-miR-24-3p
- mmu-miR-15a-5p
- mmu-miR-19b-3p
- mmu-miR-223-3p
- mmu-miR-340-5p
- mmu-miR-17-5p
- mmu-miR-541-5p
- mmu-miR-301b-3p
- mmu-miR-190a-5p
- mmu-miR-7b-5p
- mmu-let-7b-5p
- mmu-miR-451a
- mmu-miR-297a-5p
- mmu-miR-362-5p
- mmu-miR-324-3p
- mmu-miR-181a-5p
- mmu-miR-425-5p
- mmu-miR-9-5p
